Organism: Mus musculus
Source: Enrichr library MGI Mammalian Phenotype Level 4 2024
Set type: genes associated with a phenotype
Resource: http://www.informatics.jax.org/

Genes (16):
Aars1, Abl1, Actc1, Cav1, Cav3, Cmtm3, Csrp3, Dmd, Fam120b, Foxm1, Hey2, Morf4l1, Mybpc3, Myh6, Pdgfrb, Tnnc1

Gene set: Myocardial Fiber Disarray MP:0031131
